Organism: Rattus norvegicus
Source: Gene Ontology annotations
Aspect: molecular function
Evidence codes: IEA electronic annotation; ISO sequence orthology; ISS sequence or structural similarity

Genes annotated directly (3):
- Hdac1 (histone deacetylase 1): enables, IEA; ISO
- Hdac2 (histone deacetylase 2): enables, ISO
- Trim28 (tripartite motif-containing 28): enables, ISS; IEA; ISO

GO term: Krueppel-associated box domain binding
Binding to a Krueppel-associated box (KRAB) domain of a protein. The approximately 75 amino acid KRAB domain is enriched in charged amino acids, and is found in the N-terminal regions of many zinc finger-containing transcription factors.
Identifier: GO:0035851
Synonyms: KRAB domain binding; Krueppel-associated box binding
Parent terms: is a protein domain specific binding
